Rhinovirus B14 3D
Homo sapiens, Enrichr library Virus-Host PPI P-HIPSTer 2020

Set type: human proteins that interact, or are predicted to interact, with a virus or viral protein
Resource: http://phipster.org/

Genes (29):
- APP (amyloid beta precursor protein)
- ATM (ATM serine/threonine kinase)
- BAG3 (BAG cochaperone 3)
- BRCA1 (BRCA1 DNA repair associated)
- CD8A (CD8 subunit alpha)
- CDK2 (cyclin dependent kinase 2)
- CSNK2A1 (casein kinase 2 alpha 1)
- CUL1 (cullin 1)
- CUL3 (cullin 3)
- EGFR (epidermal growth factor receptor)
- ELAVL1 (ELAV like RNA binding protein 1)
- GRB2 (growth factor receptor bound protein 2)
- HSPA4 (heat shock protein family A (Hsp70) member 4)
- ICAM1 (intercellular adhesion molecule 1)
- KDM1A (lysine demethylase 1A)
- MSN (moesin)
- NPM1 (nucleophosmin 1)
- RAD23B (RAD23 nucleotide excision repair protein B)
- SFN (stratifin)
- STAT3 (signal transducer and activator of transcription 3)
- SUMO2 (small ubiquitin like modifier 2)
- TERF2 (telomeric repeat binding factor 2)
- TP53 (tumor protein p53)
- TRIB3 (tribbles pseudokinase 3)
- YWHAB (tyrosine 3-monooxygenase/tryptophan 5-monooxygenase activation protein beta)
- YWHAG (tyrosine 3-monooxygenase/tryptophan 5-monooxygenase activation protein gamma)
- YWHAH (tyrosine 3-monooxygenase/tryptophan 5-monooxygenase activation protein eta)
- YWHAQ (tyrosine 3-monooxygenase/tryptophan 5-monooxygenase activation protein theta)
- YWHAZ (tyrosine 3-monooxygenase/tryptophan 5-monooxygenase activation protein zeta)
